143B
Homo sapiens, Harmonizome dataset CCLE Cell Line Gene CNV Profiles

Human fibroblast osteosarcoma cell line lacking the thymidine kinase (TK) gene. (BRENDA Tissue and Enzyme Source Ontology, BTO_0003167)

Set type: cell line
Association: gene-cell line associations by copy number variation of gene across cell lines
Measurement: copy number variation by microarray

High copy number (467):
BOK-AS1, HAO2, HSD3B2, HSD3B1, LINC00622, ZNF697, NBPF7P, REG4, HMGCS2, HSD3BP4, SC5D, TMPRSS4, IL10RA, MIR4493, LOC341056, BSX, HSPA8, CLMP, ZNF202, GRAMD1B, SCN3B, PHGDH, GCNT1, CKMT2-AS1, CKMT2,
WARS2, TBX15, UBASH3B, SMIM35, JHY, CRTAM, GRIK4, ZHX3, ATP2A2, PAFAH1B2, TLCD5, POU2F3, LOC649133, ARHGEF12, SIK3, GDF2, GDF10, RBP3, FOXR1, CENATAC, OAF, LOC100134868, SPATA42, STXBP3, AKNAD1,
MORC4, DIAPH2, KIF13A, ODF4, FAM182A, YTHDC1, SP140L, MAGEE1, TTC3P1, MAGEE2, GPSM2, RLIM, SCARNA2, TMEM167B, TAF13, CFAP276, WDR47, ELAPOR1, GSTM4, MPZL3, SCN2B, MPZL2, JAML, CD3E, CD3D,
SCN4B, CD3G, UBE4A, ATP5MG, TECTA, PUS7, PBDC1, PABPC1L2B, RPS26P11, PABPC1L2A, NAP1L6P, GNAT2, MIR197, GPR61, SYPL2, CYB561D1, ATXN7L2, AMPD2, AMIGO1, GNAI3, PSMA5, CELSR2, PSRC1, SARS1, MYBPHL,
SORT1, ABCB7, RPA4, POU2AF3, COLCA1, TSHZ2, LOC100131626, GSTM1, KCNA3, AKR7A2P1, MIR545, MIR374B, MIR421, ZCCHC13, MIR374A, MIR374C, XIST, ERCC6L, CDX4, PIN4, FLJ44635, NAP1L2, RTL5, MIR384, CEPT1,
DRAM2, RPS4X, LINC01160, WDR77, C1orf162, LRIF1, CD53, UACA, RBM15, LOC440600, KCNC4, LAMTOR5, SLC16A4, CYMP, PROK1, KCNA10, KCNA2, LOC400927, CLCC1, DENND2D, CHI3L2, PTPRG, PGBP, CIMAP3, OVGP1,
TTC36, TMEM25, MIR4256, WNT2B, S100A5, ZNF736, SLC16A1, NCOR2, SLC16A2, JPX, MAP2K4P1, LRIG2, ZDHHC15, NEXMIF, RAP1A, INKA2, INKA2-AS1, DDX20, PHKA1, CITED1, ATP5PB, ZXDB, ST7L, S100A4, S100A2,
S100A3, ZNF711, POF1B, UBE2DNL, NALF2, PJA1, RHOC, TAFA3, MOV10, PPM1J, CAPZA1, CSF1, TMSB15B, SLC6A17, FTX, CXCR3, INGX, GCNA, OGT, NHSL2, LOC643441, HDAC8, IKBIP, APAF1, KMT2A,
TGIF2LX, GDPD2, DLG3, AHCYL1, UBL4B, STRIP1, ALX3, GINS1, GSTM3, EPS8L3, TSIX, LINC00891, LOC100132741, TAF1, SNX12, NONO, GJB1, ITGB1BP2, ZMYM3, IL2RG, FOXO4, CXorf65, MED12, NLGN3, TEX11,
RAB41, ARR3, PDZD11, P2RY4, AWAT1, APOOL, SATL1, PWRN2, KIF4A, GSTM5, SYT2, HOMER2, TSHB, TSPAN2, TAF9B, MMP20, SPATA31J1, ADGRD1, EFNB1, MIR676, AWAT2, OTUD6A, KCND3, MAGI3, CHIAP2,
CHIC1, SLC7A3, GABRA2, ATG7, NGF, NHLH2, VANGL1, CASQ2, CHIA, SGCZ, FRMD8P1, LAS1L, ZC3H12B, MIR1468, DGAT2L6, CPXCR1, SLC22A15, SIKE1, SYCP1, AMER1, ASB12, MIR942, TTF2, TRIM45, CD101,
MIR4756, PGK1, CTTNBP2NL, NRSN1, YIPF6, EDA2R, EDA, STARD8, HEPH, VTCN1, BMPR2, SUMO1P1, CD58, PPP1R2, ADORA3, CD2, MIR320B1, ZXDA, MAB21L3, NRAS, CSDE1, MTMR8, ZC4H2, LOC388692, PFDN4,
AR, MAN1A2, ATP1A1-AS1, ATP1A1, PHTF1, SYT6, TRIM33, MIR223, UPRT, DOK5, PTGFRN, GGT3P, NBPF6, LOC285768, UBAP2L, LTAP1, HAX1, ATP8B2, AQP10, SPRN, AMPD1, CFAP141, MIR190B, TPM3, ARHGEF9,
WDR3, COX7B, MAGT1, PGAM4, ATP7A, MIR548M, CYP24A1, IGBP1, OPHN1, HENMT1, EEIG2, TENT5C, LINC01060, BCAS2, DENND2C, IGSF3, OR51A2, VSIG4, ZNF217, PTPN22, RSBN1, HIPK1, BCL2L15, DCLRE1B, AP4B1-AS1,
AP4B1, OLFML3, SPIN4, GDAP2, ATRX, TENT5D, TBX22, ITM2A, LPAR4, P2RY10, MIR4328, RTL3, GPR174, CYSLTR1, SPAG17, FNDC7, PRPF38B, RPS6KA6, GSTM2, KLHL4, CHM, H3C13, FCGR1A, SESTD1, H2BC20P,
NUP210L, FGF16, CYLC1, MTMR11, SF3B4, PABPC5, MSN, OTUD7B, HDX, HLA-DRB1, SIK1, HLA-DRB5, SH3BGRL, HMGN5, HMGCLL1, LINC01278, HLA-DRB6, BRWD3, H2AC21, H2AC20, H2BC21, MTG1, SV2A, BOLA1, EXOC2,
DACH2, CFAP418-AS1, HCRTR2, GFRAL, SH2D4A, SNORD111, COG4, SNORD111B, EMD, SF3B3, FLNA, KANK1, MMP7, SLC16A14, STK25, SP140, SPRNP1, XKRX, SMAD7, CTIF, LOC100288911, PDCD1, RTP5, SYCE1, CALHM2,
POU3F4, SP110, FARP2, FYRD1, PANX3, SCARNA5, SCARNA6, ATG16L1, DNER, NPPC, MIR1471, PDE6D, COPS7B, TRMT2B, PTMA, SP100, FEZ2, SCART1, GPATCH11, LOC730668, HEATR5B, CDC42EP3, CYP2E1, SACK1B, MIR1307,
MIR3619, STRN, VIT, SPA17, SIAE, ATP5MK, PID1, MIR5001, NEU2, FBXO36, FAM226A, FAM226B, LOC728323, SAG, DGKD, CYP1B1, INPP5D

Low copy number (269):
GPR107, FYB2, ADAR, PBXIP1, PACRGL, PMVK, EIF3K, CHRNB2, CREB5, SLC25A44, SEMA4A, POU5F1P4, FRS2, MSTO1, SCARNA4, RXFP4, RIT1, SNORA80E, SYT11, KHDC4, GON4L, ARHGEF2, SSR2, LAMTOR2, RAB25,
MEX3A, UBQLN4, MAP4K1, YY1AP1, DST, MIR555, RUSC1-AS1, RUSC1, ENTREP3, CLK2, SCAMP3, HCN3, PKLR, FDPS, KRTCAP2, MIR92B, MUC1, THBS3, MTX1, TRIM46, MIR4258, CKS1B, PYGO2, SHC1, ZBTB7B,
ADAM15, EFNA4, DCST1, EFNA3, LOC100505666, DCST2, EFNA1, DPM3, SLC50A1, ITGB8, MACC1-AS1, MACC1, KRAS, HOXA13, HOXA11-AS, HOTTIP, HOXA11, EVX1, JAZF1-AS1, TAX1BP1, TDRD10, UBE2Q1, SHE, ASH1L, ASH1L-AS1,
RYR1, ACTN4, LENEP, FLAD1, GBA1, GBA1LP, FLJ45079, CANT1, TIMP2, LGALS3BP, SYNGR2, USP36, CEP295NL, AFMID, TK1, IL40, C1QTNF1-AS1, C1QTNF1, SOCS3, TMEM235, BIRC5, TMC6, TMC8, TNRC6C, RNF213,
MKLN1, NCOA7, LSM10, TUSC7, GCN1, KCNN3, LMNA, CREG2, MIR4316, LOC100507351, LINC-PINT, GRIK2, MTAP, HIBADH, JAZF1, TESK2, SMAD9, RAPGEF5, CYTH1, BCKDHB, PGS1, SKA1, RARB, LOC339622, NEGR1-IT1,
COL21A1, DNAH11, DYNC1H1, RDH13, OR4C15, RRN3P3, STEAP1B, TAFA4, OR2T27, SLC26A3, KIRREL1, HTR2C, UBE2U, CAD, LSAMP, DNAH17, DAP3, MSTO2P, MALT1, RGS6, SEPTIN9, NBPF4, TNFRSF19, ST8SIA1, NOS2,
GOLGA6L4, NEGR1, LYRM9, FOXN1, UNC119, ALDOC, RSKR, SPAG5-AS1, SPAG5, PIGS, SLC13A2, PPY2P, PYY2, FRAS1, LGALS9, WSB1, MIR4522, TRAF4, SNORD42A, TLCD1, NEK8, SNORD4B, SLC46A1, VTN, VMA12,
MIR4723, SEBOX, SARM1, TMEM97, IFT20, TNFAIP1, KRT18P55, NLK, MIR4732, MIR451A, MIR451B, MIR144, ERAL1, BLTP2, SDF2, RPL23A, SNORD4A, SUPT6H, PROCA1, RAB34, SNORD42B, POLDIP2, TASL, TBC1D3P5, ELMO1,
KCNIP4, PHF12, DHRS13, FLOT2, CRYBA1, MYO18A, RPGR, PIPOX, TRAPPC12, FAM222B, DSCR8, DSCR4, DSCR10, RNASEH1, ADI1, RNASEH1-DT, LINC01304, GK, TAB3, MIR548AE2, OTC, KAAG1, MRS2, SEZ6, LINC00570,
MAGEB1, MAGEB2, MAGEB3, MAGEB4, LOC400940, SOX11, RPS7, ARHGEF7, FTHL17, NR0B1, KLF11, CYS1, ALDH5A1, MYT1L-AS1, NUFIP2, SNORA80B, ODC1, C6orf62, TDP2, ACOT13, PDIA6, KCNF1, E2F6, SILC1, COLEC11,
PXDN, GMNN, LOC100506274, CORO6, MID1IP1, RRM2, MIR4261, GRHL1, ABHD15, TP53I13, GIT1, CLEC18A, MIR4429, ATP6V1C2, SLC66A3, KCNJ15, CPSF3, IAH1, ITGB1BP1
